Gene set: TG(18:1(11Z)/20:4(8Z,11Z,14Z,17Z)/24:1(15Z))
Species: Homo sapiens
Database: Harmonizome dataset HMDB Metabolites of Enzymes
Link: http://www.hmdb.ca/metabolites/HMDB49602
Set type: metabolite
Association: protein-metabolite associations by manual literature curation
Measurement: association by literature curation

Genes (34):
PNPLA4, PNLIPRP1, CES1, CD36, DGAT2, MTTP, APOC3, SLC27A1, P4HB, MOGAT2, DGAT1, APOA1, CPT1B, PNPLA3, LIPA, PNLIP, CEL, LIPC, APOE, CPT1A, CPT2, MOGAT1, APOA5, APOB, LIPF,
CETP, LIPG, APOA4, PLB1, MOGAT3, PNLIPRP2, MGLL, LIPE, LPL
